# nucleotide-binding oligomerization domain containing 2 signaling pathway

Organism: Xenopus tropicalis
Source: Gene Ontology annotations
Aspect: biological process
Evidence codes: IEA electronic annotation; ISS sequence or structural similarity

The series of molecular signals initiated by the binding of a ligand (such as a bacterial peptidoglycan) to a cytoplasmic nucleotide-binding oligomerization domain containing 2 (NOD2) protein receptor, and ending with regulation of a downstream cellular process.

Genes annotated directly (2):
- ripk2 (receptor interacting serine/threonine kinase 2): acts upstream of or within, IEA
- xiap (X-linked inhibitor of apoptosis): acts upstream of or within, ISS

Identifier: GO:0070431
Synonyms: NOD2 signaling pathway; nucleotide-binding oligomerization domain containing 2 signalling pathway
Parent terms: is a nucleotide-binding domain, leucine rich repeat containing receptor signaling pathway
